Organism: Homo sapiens
Source: Harmonizome dataset GeneRIF Biological Term Annotations
Set type: biological term
Association: gene-biological term associations from literature-supported statements describing functions of genes
Measurement: association by literature curation

Genes (37):
- ACE (angiotensin I converting enzyme)
- ADRB2 (adrenoceptor beta 2)
- AGTR2 (angiotensin II receptor type 2)
- C5 (complement C5)
- CCL17 (C-C motif chemokine ligand 17)
- CCN2 (cellular communication network factor 2)
- CCR4 (C-C motif chemokine receptor 4)
- COL12A1 (collagen type XII alpha 1 chain)
- CXCL8 (C-X-C motif chemokine ligand 8)
- CXCR3 (C-X-C motif chemokine receptor 3)
- EDN1 (endothelin 1)
- FBRS (fibrosin)
- FN1 (fibronectin 1)
- HLA-C (major histocompatibility complex, class I, C)
- IL10 (interleukin 10)
- IL6 (interleukin 6)
- ITGB2 (integrin subunit beta 2)
- KIR2DL2 (killer cell immunoglobulin like receptor, two Ig domains and long cytoplasmic tail 2)
- KIR2DL3 (killer cell immunoglobulin like receptor, two Ig domains and long cytoplasmic tail 3)
- KNG1 (kininogen 1)
- KRT15 (keratin 15)
- KRT7 (keratin 7)
- MAPK8 (mitogen-activated protein kinase 8)
- MMP9 (matrix metallopeptidase 9)
- NGF (nerve growth factor)
- PDPN (podoplanin)
- PPARG (peroxisome proliferator activated receptor gamma)
- RSPO2 (R-spondin 2)
- S100A7 (S100 calcium binding protein A7)
- SPP1 (secreted phosphoprotein 1)
- TGFB1 (transforming growth factor beta 1)
- TGFBR1 (transforming growth factor beta receptor 1)
- TGFBR2 (transforming growth factor beta receptor 2)
- TGM2 (transglutaminase 2)
- TIMP1 (TIMP metallopeptidase inhibitor 1)
- TIMP2 (TIMP metallopeptidase inhibitor 2)
- TNC (tenascin C)

Gene set: scarring
